Wolff-Parkinson-White Syndrome
Homo sapiens, Enrichr library DisGeNET

Set type: genes associated with a disease
Resource: https://www.disgenet.org

Genes (33):
- APRT (adenine phosphoribosyltransferase)
- MT-TW (mitochondrially encoded tRNA tryptophan)
- MT-TQ (mitochondrially encoded tRNA glutamine)
- MT-TL1 (mitochondrially encoded tRNA leucine 1 (UUA/G))
- MT-ND1 (mitochondrially encoded NADH dehydrogenase 1)
- MYH7 (myosin heavy chain 7)
- BMPR1A (bone morphogenetic protein receptor type 1A)
- MT-TS1 (mitochondrially encoded tRNA serine 1 (UCN))
- MT-CYB (mitochondrially encoded cytochrome b)
- MT-ND6 (mitochondrially encoded NADH dehydrogenase 6)
- PRKAB1 (protein kinase AMP-activated non-catalytic subunit beta 1)
- PRKAA2 (protein kinase AMP-activated catalytic subunit alpha 2)
- SLC26A4 (solute carrier family 26 member 4)
- MT-TF (mitochondrially encoded tRNA phenylalanine)
- TSC2 (TSC complex subunit 2)
- MT-TS2 (mitochondrially encoded tRNA serine 2 (AGU/C))
- MT-ND5 (mitochondrially encoded NADH dehydrogenase 5)
- BMP2 (bone morphogenetic protein 2)
- MT-CO2 (mitochondrially encoded cytochrome c oxidase II)
- MT-TK (mitochondrially encoded tRNA lysine)
- MT-CO3 (mitochondrially encoded cytochrome c oxidase III)
- MT-TV (mitochondrially encoded tRNA valine)
- TTN-AS1 (TTN antisense RNA 1)
- PRKAG2 (protein kinase AMP-activated non-catalytic subunit gamma 2)
- SLC26A4-AS1 (SLC26A4 antisense RNA 1)
- PRKAA1 (protein kinase AMP-activated catalytic subunit alpha 1)
- TSC1 (TSC complex subunit 1)
- MT-CO1 (mitochondrially encoded cytochrome c oxidase I)
- MT-TC (mitochondrially encoded tRNA cysteine)
- GAA (alpha glucosidase)
- TTN (titin)
- KCNQ1 (potassium voltage-gated channel subfamily Q member 1)
- LAMP2 (lysosome associated membrane protein 2)
